Set: TG(20:5(5Z,8Z,11Z,14Z,17Z)/15:0/22:6(4Z,7Z,10Z,13Z,16Z,19Z))
Species: Homo sapiens
Database: Harmonizome dataset HMDB Metabolites of Enzymes
Link: http://www.hmdb.ca/metabolites/HMDB55691
Set type: metabolite
Association: protein-metabolite associations by manual literature curation
Measurement: association by literature curation

Genes (34):
CPT2 MGLL LIPG PNLIPRP1 PNLIPRP2 CES1 APOE MTTP MOGAT2 APOA4 P4HB PNLIP CETP LIPE PNPLA4 APOC3 DGAT2 APOA1 PNPLA3 LIPF PLB1 LIPC DGAT1 CPT1B APOA5
CEL LPL APOB SLC27A1 MOGAT1 MOGAT3 CD36 LIPA CPT1A
